MAFK
Homo sapiens, Harmonizome dataset Pathway Commons Protein-Protein Interactions

v-maf avian musculoaponeurotic fibrosarcoma oncogene homolog K. The developmentally regulated expression of the globin genes depends on upstream regulatory elements termed locus control regions (LCRs). LCRs are associated with powerful enhancer activity that is mediated by the transcription factor NFE2 (nuclear factor erythroid-2). NFE2 recognition sites are also present in the gene promoters of 2 heme biosynthetic enzymes, porphobilinogen deaminase (PBGD; MIM 609806) and ferrochelatase (FECH; MIM 612386). NFE2 DNA-binding activity consists of a heterodimer containing an 18-kD Maf protein (MafF, MafG (MIM 602020), or MafK) and p45 (MIM 601490). Both subunits are members of the activator protein-1 superfamily of basic leucine zipper (bZIP) proteins (see MIM 165160). Maf homodimers suppress transcription at NFE2 sites.[supplied by OMIM, Nov 2008] (NCBI Entrez Gene Database, 7975)

Link: http://www.ncbi.nlm.nih.gov/gene/7975
Set type: interacting protein
Association: protein-protein associations from low-throughput or high-throughput protein-protein interaction data
Measurement: association by data aggregation

Genes (36):
ARF1, ARF3, ATF7, BACH1, BACH2, BATF3, CEBPG, CREB3, CREB5, CREBBP, DDIT3, DYNLL1, HDAC1, HDAC2, HDAC3, HIF1A, HMMR, HOXD12, JUN, JUNB, JUND, KAT6A, MAFF, MAFG, MARS1,
NFE2, NFE2L1, NFE2L2, NFE2L3, PARP1, RELA, SACK1D, SMAD3, SUMO2, TP53, UBC
